Disease: COACH syndrome
Species: Drosophila melanogaster
Database: Alliance of Genome Resources disease annotations
Description: A syndrome characterized by autosomal recessive inheritance of cerebellar vermis hypo/aplasia, oligophrenia, ataxia, ocular coloboma, and hepatic fibrosis that has material basis in homozygous or compound heterozygous mutation in one of 3 genes (TMEM67, CC2D2A, RPGRIP1L).
Identifier: DOID:0111589
Synonyms: cerebellar vermis hypo-aplasia, oligophrenia, ataxia congenital, coloboma, and hepatic fibrosis; cerebellar vermis hypo-aplasia, oligophrenia, congenital ataxia, ocular coloboma, and hepatic fibrosis; Gentile syndrome; Joubert syndrome with congenital hepatic fibrosis; Joubert syndrome with hepatic defect; JS-H
Parent terms: is a autosomal recessive disease; is a coloboma; is a cholestasis; is a syndrome; is a liver disease; is a Ataxia; is a Multiple Abnormalities
Evidence codes: IEA electronic annotation

Associated genes (2):
- Cc2d2a (Coiled-coil and C2 domain containing 2A): implicated via orthology, IEA based on CC2D2A (Hsa)
- CG15923 (uncharacterized protein): implicated via orthology, IEA based on TMEM67 (Hsa)
